Gene list: Budd-Chiari syndrome ORPHA:131
Species: Homo sapiens
Database: Enrichr library Orphanet Augmented 2021
Set type: genes associated with a disease
Resource: http://www.orphadata.org/

Genes (102):
- AIF1 (allograft inflammatory factor 1)
- AOAH (acyloxyacyl hydrolase)
- AQP9 (aquaporin 9)
- ARHGAP15 (Rho GTPase activating protein 15)
- ARHGAP25 (Rho GTPase activating protein 25)
- BIN2 (bridging integrator 2)
- C11orf21 (chromosome 11 open reading frame 21)
- C1orf162 (chromosome 1 open reading frame 162)
- CCR2 (C-C motif chemokine receptor 2)
- CCR5 (C-C motif chemokine receptor 5)
- CD163 (CD163 molecule)
- CD300A (CD300a molecule)
- CD48 (CD48 molecule)
- CD53 (CD53 molecule)
- CD84 (CD84 molecule)
- CD86 (CD86 molecule)
- CFLAR (CASP8 and FADD like apoptosis regulator)
- CLEC12A (C-type lectin domain family 12 member A)
- CLEC7A (C-type lectin domain containing 7A)
- CR1 (complement C3b/C4b receptor 1 (Knops blood group))
- CREBRF (CREB3 regulatory factor)
- CSF2RB (colony stimulating factor 2 receptor subunit beta)
- CSF3R (colony stimulating factor 3 receptor)
- CTSS (cathepsin S)
- CYBB (cytochrome b-245 beta chain)
- CYLD (CYLD lysine 63 deubiquitinase)
- CYTH4 (cytohesin 4)
- CYTIP (cytohesin 1 interacting protein)
- DOCK8 (dedicator of cytokinesis 8)
- DPEP2 (dipeptidase 2)
- EVI2B (ecotropic viral integration site 2B)
- F5 (coagulation factor V)
- FCGR2B (Fc gamma receptor IIb)
- FCGR2C (Fc gamma receptor IIc (gene/pseudogene))
- FCGR3A (Fc gamma receptor IIIa)
- FCGR3B (Fc gamma receptor IIIb)
- FCN1 (ficolin 1)
- FGD2 (FYVE, RhoGEF and PH domain containing 2)
- FGL2 (fibrinogen like 2)
- FGR (FGR proto-oncogene, Src family tyrosine kinase)
- FYB1 (FYN binding protein 1)
- GAPT (GRB2 binding adaptor protein, transmembrane)
- GBP2 (guanylate binding protein 2)
- GBP4 (guanylate binding protein 4)
- GBP5 (guanylate binding protein 5)
- GIMAP2 (GTPase, IMAP family member 2)
- GIMAP4 (GTPase, IMAP family member 4)
- GIMAP5 (GTPase, IMAP family member 5)
- GIMAP6 (GTPase, IMAP family member 6)
- GIMAP7 (GTPase, IMAP family member 7)
- GIMAP8 (GTPase, IMAP family member 8)
- GPR183 (G protein-coupled receptor 183)
- GPR65 (G protein-coupled receptor 65)
- GVINP1 (GTPase, very large interferon inducible pseudogene 1)
- HK3 (hexokinase 3)
- IGSF6 (immunoglobulin superfamily member 6)
- IL10RA (interleukin 10 receptor subunit alpha)
- IL16 (interleukin 16)
- IL18RAP (interleukin 18 receptor accessory protein)
- IRAG2 (inositol 1,4,5-triphosphate receptor associated 2)
- ITGAL (integrin subunit alpha L)
- ITGAM (integrin subunit alpha M)
- ITGAX (integrin subunit alpha X)
- ITGB2 (integrin subunit beta 2)
- JAK2 (Janus kinase 2)
- JAML (junction adhesion molecule like)
- LCP2 (lymphocyte cytosolic protein 2)
- LILRA1 (leukocyte immunoglobulin like receptor A1)
- LILRB2 (leukocyte immunoglobulin like receptor B2)
- LYST (lysosomal trafficking regulator)
- LYZ (lysozyme)
- MNDA (myeloid cell nuclear differentiation antigen)
- MPEG1 (macrophage expressed 1)
- MS4A6A (membrane spanning 4-domains A6A)
- MYO1F (myosin IF)
- NCF1 (neutrophil cytosolic factor 1)
- NCF1B (neutrophil cytosolic factor 1B (pseudogene))
- NCF2 (neutrophil cytosolic factor 2)
- NCF4 (neutrophil cytosolic factor 4)
- NCKAP1L (NCK associated protein 1 like)
- P2RY13 (purinergic receptor P2Y13)
- PIK3CG (phosphatidylinositol-4,5-bisphosphate 3-kinase catalytic subunit gamma)
- PLEK (pleckstrin)
- PTPRC (protein tyrosine phosphatase receptor type C)
- RGS18 (regulator of G protein signaling 18)
- RNASE6 (ribonuclease A family member 6)
- SAMSN1 (SAM domain, SH3 domain and nuclear localization signals 1)
- SASH3 (SAM and SH3 domain containing 3)
- SELL (selectin L)
- SELP (selectin P)
- SIGLEC9 (sialic acid binding Ig like lectin 9)
- SLA (Src like adaptor)
- SNX20 (sorting nexin 20)
- TAGAP (T cell activation RhoGTPase activating protein)
- TLR1 (toll like receptor 1)
- TLR2 (toll like receptor 2)
- TLR8 (toll like receptor 8)
- TNFSF8 (TNF superfamily member 8)
- TRAF3IP3 (TRAF3 interacting protein 3)
- TYROBP (transmembrane immune signaling adaptor TYROBP)
- USP15 (ubiquitin specific peptidase 15)
- VNN2 (vanin 2)
